# PRDM8 (PR/SET domain 8)

Organism: Homo sapiens
Source: ChEA3 tissue library, muscle
Content: genes co-expressed with the factor in samples of this tissue

Co-expressed genes (300):
ECM1, EMP3, NIBAN2, MYD88, CSF1, CDC25B, ANKRD13A, CD44, B3GNT9, ANTXR2, LTBR, TRPV4, RGMB, ERLIN1, MGAT1, RARG, CLCF1, CD151, SHFL, GPR176, CALHM2, UBE2Z, MMP17, GAL3ST4, STAT6,
SFXN3, TRAM2, TNFRSF1A, CAPN5, CCBE1, LAMP1, LRP10, VEGFC, FOXD1, GBA1, ITPR3, RNF24, ERGIC1, TMEM54, TGOLN2, TMEM248, MXRA8, XG, OLFML3, CUZD1, TGFBR2, FOSL1, RP11-686D22.3, FIBCD1, VKORC1,
MYOF, EFEMP2, GREM1, NUMBL, PHETA2, MAN2B2, CDC42EP2, G6PD, TMEM171, LOXL1, SLC10A3, SLC71A2, CLMP, UNC93B1, APPL2, SNAI2, VASN, THY1, AXL, TBC1D2B, SECTM1, RAB35, ABL1, CHN1, TM2D2,
XPO6, PARP4, DCTD, FAM180A, SHKBP1, CTSA, MFSD12, OSBPL3, SYDE1, RRAS2, RHBDF1, VANGL1, PPM1M, IFI16, EHD2, AHRR, NQO1, SLC39A13, TOR1A, TSPO, TM9SF1, PCDHGC3, PRNP, RP11-163O19.8, TTC7A,
NAGLU, ELOVL1, PI4K2A, TFE3, GLYATL2, GNAI2, AIDA, TMEM43, EVC, BTN3A3, PLEKHO2, CNP, SH3GL1, TRAF7, NFE2L2, LY6E, SH2B3, STX1A, SNX33, STAT2, TMEM158, HLA-A, ZNF668, TSHZ3, SLC25A43,
LAYN, SH3BGRL3, KANK2, SLC35B2, TSPAN4, FRMD6, NAB2, TWSG1, GBP3, HEXB, CYTH3, TSPAN5, CCIN, ALG1, SLC2A10, ABHD14B, PPP1R18, S100A3, RNH1, MBOAT7, ZSCAN12P1, GALNS, AC018755.16, CHD3, ARF6,
C14orf132, RAB5C, TIMP2, PLCB3, TMEM123, PML, ELK3, TAGLN2, TRADD, CYB5R3, TMEM214, GCNT1, LPAR1, MVP, BCL2L1, HPS1, TRIM26, NR2F1, ZYX, FOXL1, PORCN, MRC2, ANO10, SMPD1, CDK2AP1,
ANO7L1, RAB34, TCIRG1, MAP4K4, LGALS3BP, AVPI1, CD81, TPBG, CNOT12, LRRC17, BACE1, TMEM115, SCN8A, ELL2, SHC1, HRH1, MARVELD1, TULP3, BASP1, PGLS, GAS2L1, NADK, TMEM50A, CORO1C, KRT8P14,
GNL1, CERCAM, AC008522.1, SHISA5, MYEOV, TRAM1, RECK, SERPINB8, SH3PXD2B, SYT11, TIPE3, ANKRD53, CD68, IKBKG, ARPC1B, NT5E, UBE2L6, METRNL, TRIP6, CAMK2N1, BDKRB1, SPTLC1, ACTN4, CTSO, SSTR1,
STX2, PIGT, TCTN3, FTSJ1, CAPNS1, PDCD1LG2, COMT, FMN2, SLC35C1, TMEM184B, RAB13, GNS, CAPN2, ARHGEF2, ATP8B2, INF2, TMEM165, LMF2, SNAPC2, GRINA, LGALS3, SGSH, NEK6, GLIS1, MYO1C,
VSIR, MMP2, FUCA2, RCN3, CAPG, ATP1B3, SMPD2, C1R, IFNWP2, CYBC1, KDSR, IDUA, ACVR1, TAP2, BCL2L2, ZC3H7B, MDGA1, OSMR, CTTN, DHX58, VAT1, S100A16, CD82, MGAT4B, RAB11FIP5,
AP3S1, TGFB1, NECTIN3, TMX1, RHOG, VIM, ARSA, CYBRD1, PARVA, SLC15A3, NPR2, PLBD2, SHROOM1, MRGPRF, TPRA1, GRN, RAB8B, TOX2, TSSK6, TMEM185B, CHPF2, TWF1, NTNG2, JAM3, DOK1
